Autosomal Dominant Nocturnal Frontal Lobe Epilepsy
Homo sapiens, DisGeNET, all sources

UMLS: C3696898
Class: Disease or Syndrome

Score 0.3 or more (7):
- CHRNA4 (cholinergic receptor nicotinic alpha 4 subunit)
- CHRNB2 (cholinergic receptor nicotinic beta 2 subunit)
- CHRNA2 (cholinergic receptor nicotinic alpha 2 subunit)
- KCNT1 (potassium sodium-activated channel subfamily T member 1)
- CRH (corticotropin releasing hormone)
- DEPDC5 (DEP domain containing 5, GATOR1 subcomplex subunit)
- CABP4 (calcium binding protein 4)

Score below 0.1, mostly text-mined (10):
ENFL2, IGBP1, FGFR3, CHRNA3, CHRNA5, CHRNA7, KCNQ2, KCNQ3, SCN1A, CHRFAM7A
